Organism: Homo sapiens
Source: Enrichr library Virus-Host PPI P-HIPSTer 2020
Set type: human proteins that interact, or are predicted to interact, with a virus or viral protein
Resource: http://phipster.org/

Genes (67):
- TP53 (tumor protein p53)
- AMY2B (amylase alpha 2B)
- SUMO1 (small ubiquitin like modifier 1)
- CDK2 (cyclin dependent kinase 2)
- BAG3 (BAG cochaperone 3)
- ERBB3 (erb-b2 receptor tyrosine kinase 3)
- SMAD3 (SMAD family member 3)
- CD244 (CD244 molecule)
- ITGA4 (integrin subunit alpha 4)
- YWHAQ (tyrosine 3-monooxygenase/tryptophan 5-monooxygenase activation protein theta)
- CD8A (CD8 subunit alpha)
- HLA-B (major histocompatibility complex, class I, B)
- FLT1 (fms related receptor tyrosine kinase 1)
- B2M (beta-2-microglobulin)
- CD4 (CD4 molecule)
- ELAVL1 (ELAV like RNA binding protein 1)
- STAT1 (signal transducer and activator of transcription 1)
- ICAM1 (intercellular adhesion molecule 1)
- RAD23B (RAD23 nucleotide excision repair protein B)
- ITGB1 (integrin subunit beta 1)
- EGFR (epidermal growth factor receptor)
- LILRB1 (leukocyte immunoglobulin like receptor B1)
- ARRB2 (arrestin beta 2)
- KIR3DS1 (killer cell immunoglobulin like receptor, three Ig domains and short cytoplasmic tail 1)
- HSPA5 (heat shock protein family A (Hsp70) member 5)
- MSN (moesin)
- SIRPD (signal regulatory protein delta)
- ATM (ATM serine/threonine kinase)
- YWHAE (tyrosine 3-monooxygenase/tryptophan 5-monooxygenase activation protein epsilon)
- CRTAM (cytotoxic and regulatory T cell molecule)
- FN1 (fibronectin 1)
- APP (amyloid beta precursor protein)
- UBC (ubiquitin C)
- PSMD4 (proteasome 26S subunit ubiquitin receptor, non-ATPase 4)
- SRC (SRC proto-oncogene, non-receptor tyrosine kinase)
- TTN (titin)
- CD276 (CD276 molecule)
- TRGV3 (T cell receptor gamma variable 3)
- ESR1 (estrogen receptor 1)
- STAT3 (signal transducer and activator of transcription 3)
- YWHAZ (tyrosine 3-monooxygenase/tryptophan 5-monooxygenase activation protein zeta)
- ARHGEF4 (Rho guanine nucleotide exchange factor 4)
- SIRPG (signal regulatory protein gamma)
- NEDD8 (NEDD8 ubiquitin like modifier)
- ADRB2 (adrenoceptor beta 2)
- CD2 (CD2 molecule)
- GRB2 (growth factor receptor bound protein 2)
- HLA-C (major histocompatibility complex, class I, C)
- UBD (ubiquitin like modifier D)
- VCAM1 (vascular cell adhesion molecule 1)
- SFN (stratifin)
- NRG2 (neuregulin 2)
- SQSTM1 (sequestosome 1)
- YWHAG (tyrosine 3-monooxygenase/tryptophan 5-monooxygenase activation protein gamma)
- CD200R1L (CD200 receptor 1 like)
- YWHAB (tyrosine 3-monooxygenase/tryptophan 5-monooxygenase activation protein beta)
- SUMO2 (small ubiquitin like modifier 2)
- AMY2A (amylase alpha 2A)
- BRCA1 (BRCA1 DNA repair associated)
- LILRB2 (leukocyte immunoglobulin like receptor B2)
- UBB (ubiquitin B)
- YWHAH (tyrosine 3-monooxygenase/tryptophan 5-monooxygenase activation protein eta)
- IL1RAPL1 (interleukin 1 receptor accessory protein like 1)
- IGSF8 (immunoglobulin superfamily member 8)
- CD47 (CD47 molecule)
- RAP1A (RAP1A, member of RAS oncogene family)
- EZR (ezrin)

Set: Vaccinia virus Ankara CD47-like protein
